16452211-Table1
Homo sapiens, Harmonizome dataset GeneSigDB Published Gene Signatures

Study: PMID:16452211
Link: http://genesigdb.org/genesigdb/signaturedetail.jsp?signatureId=16452211-Table1
Set type: PubMedID
Association: gene-PubMedID associations by PubMedID of publication reporting gene signature
Measurement: association by data aggregation

Genes (22):
ADGRG1 AKR1B1 AREG ASF1B CALD1 CAVIN2 CDKN1B FHL1 FKBP11 GFRA1 LDLR MEDAG MMD NEDD9 PCDH7 PPAN RBPMS ROBO1 SRM TAGLN TGFB2 VCAM1
